Organism: Rattus norvegicus
Source: Rat Genome Database disease ontology annotations
Evidence codes: ISO sequence orthology

Genes annotated directly (71):
- Adgrg1 (adhesion G protein-coupled receptor G1): ISO from CTD PMID:29892016
- Ar (androgen receptor): ISO from ClinVar PMID:10946887
- Arhgap6 (Rho GTPase activating protein 6): ISO from CTD PMID:29892016
- Atat1 (alpha tubulin acetyltransferase 1): ISO from CTD PMID:29892016
- Atm (ATM serine/threonine kinase): ISO from ClinVar PMID:23807571; ISO from CTD PMID:29892016
- B3gat1 (beta-1,3-glucuronyltransferase 1): ISO from CTD PMID:29892016
- Bcas1 (brain enriched myelin associated protein 1): ISO from CTD PMID:29892016
- Bcl2 (BCL2, apoptosis regulator): ISO from CTD PMID:29892016
- Bcl2l11 (Bcl2-like 11): ISO from CTD PMID:29892016
- Bltp3a (bridge-like lipid transfer protein family member 3A): ISO from ClinVar; ISO from CTD PMID:29892016
- Brca2 (BRCA2, DNA repair associated): ISO from ClinVar PMID:1044354; ISO from ClinVar PMID:32522261
- Casp8 (caspase 8): ISO from CTD PMID:29892016
- Cdca7 (cell division cycle associated 7): ISO from CTD PMID:29892016
- Cdh1 (cadherin 1): ISO from ClinVar PMID:11747475; ISO from CTD PMID:14961571
- Cdkn1b (cyclin-dependent kinase inhibitor 1B): ISO from CTD PMID:29892016
- Chd3 (chromodomain helicase DNA binding protein 3): ISO from CTD PMID:29892016
- Chek2 (checkpoint kinase 2): ISO from ClinVar PMID:10617473; ISO from CTD PMID:12533788
- Col23a1 (collagen type XXIII alpha 1 chain): ISO from CTD PMID:29892016
- Cp (ceruloplasmin): ISO from ClinVar PMID:28492532
- Dennd4b (DENN domain containing 4B): ISO from CTD PMID:29892016
- Dnmt3b (DNA methyltransferase 3 beta): ISO from CTD PMID:29892016
- Dock2 (dedicator of cytokinesis 2): ISO from CTD PMID:29892016
- Emsy (EMSY transcriptional repressor, BRCA2 interacting): ISO from CTD PMID:29892016
- Fbrsl1 (fibrosin-like 1): ISO from CTD PMID:29892016
- Grin2a (glutamate ionotropic receptor NMDA type subunit 2A): ISO from ClinVar PMID:28492532
- Haus6 (HAUS augmin like complex subunit 6): ISO from CTD PMID:29892016
- Hoxb13 (homeo box B13): ISO from CTD PMID:22236224; ISO from ClinVar PMID:22781434
- Incenp (inner centromere protein): ISO from CTD PMID:29892016
- Itgb8 (integrin subunit beta 8): ISO from CTD PMID:29892016
- Kdm2a (lysine demethylase 2A): ISO from CTD PMID:29892016
- Kmt2b (lysine methyltransferase 2B): ISO from ClinVar PMID:25741868
- Knl1 (kinetochore scaffold 1): ISO from CTD PMID:29892016
- Larp4b (La ribonucleoprotein 4B): ISO from CTD PMID:29892016
- LOC120099421 (U6 spliceosomal RNA): ISO from CTD PMID:29892016
- Mad1l1 (mitotic arrest deficient 1 like 1): ISO from CTD PMID:29892016
- Map2k1 (mitogen activated protein kinase kinase 1): ISO from CTD PMID:29892016
- Mbd2 (methyl-CpG binding domain protein 2): ISO from CTD PMID:29892016
- Mbnl1 (muscleblind-like splicing regulator 1): ISO from CTD PMID:29892016
- Mecom (MDS1 and EVI1 complex locus): ISO from CTD PMID:29892016
- Mmp14 (matrix metallopeptidase 14): ISO from CTD PMID:29892016
- Mob2 (MOB kinase activator 2): ISO from CTD PMID:29892016
- Msh6 (mutS homolog 6): ISO from ClinVar PMID:30801050
- Msr1 (macrophage scavenger receptor 1): ISO from ClinVar PMID:12244320
- Myo9b (myosin IXb): ISO from ClinVar; ISO from CTD PMID:29892016
- Ndufaf6 (NADH:ubiquinone oxidoreductase complex assembly factor 6): ISO from ClinVar PMID:25741868
- Palb2 (partner and localizer of BRCA2): ISO from ClinVar PMID:17200668
- Pax9 (paired box 9): ISO from CTD PMID:29892016
- Pknox2 (PBX/knotted 1 homeobox 2): ISO from CTD PMID:29892016
- Pou2f2 (POU class 2 homeobox 2): ISO from CTD PMID:29892016
- Ppfibp2 (PPFIB scaffold protein 2): ISO from ClinVar; ISO from CTD PMID:29892016
- Pten (phosphatase and tensin homolog): ISO from ClinVar PMID:10234502
- Rassf3 (Ras association domain family member 3): ISO from CTD PMID:29892016
- Reep1 (receptor accessory protein 1): ISO from ClinVar PMID:28492532
- Rfx7 (regulatory factor X, 7): ISO from CTD PMID:29892016
- Rnasel (ribonuclease L): ISO from CTD
- Rnf43 (ring finger protein 43): ISO from CTD PMID:29892016
- Rnls (renalase, FAD-dependent amine oxidase): ISO from CTD PMID:29892016
- RT1-DOa (RT1 class II, locus DOa): ISO from CTD PMID:29892016
- Sptan1 (spectrin, alpha, non-erythrocytic 1): ISO from ClinVar PMID:28492532
- Sucla2 (succinate-CoA ligase ADP-forming subunit beta): ISO from ClinVar PMID:15877282
- Sugct (succinylCoA:glutarate-CoA transferase): ISO from CTD PMID:29892016
- Tcf4 (transcription factor 4): ISO from CTD PMID:29892016
- Tcf7l2 (transcription factor 7 like 2): ISO from CTD PMID:29892016
- Tnc (tenascin C): ISO from ClinVar PMID:25741868
- Tor1a (torsin family 1, member A): ISO from CTD PMID:29892016
- Tp53 (tumor protein p53): ISO from ClinVar PMID:27993330
- Tshz1 (teashirt zinc finger homeobox 1): ISO from CTD PMID:29892016
- Ttc28 (tetratricopeptide repeat domain 28): ISO from CTD PMID:29892016
- Vps35 (VPS35 retromer complex component): ISO from ClinVar PMID:25741868
- Wrn (WRN RecQ like helicase): ISO from ClinVar PMID:25741868
- Zfhx3 (zinc finger homeobox 3): ISO from ClinVar PMID:25741868

Genes annotated directly: ISO from ClinVar (541):
Rybp, Cdk1, Usp30, Utp18, Ubtd1, Basp1, Ppat, Kansl1l, Kif23, Aopep, Ube2c, Naa15, Psmc6, Emb, Ulbp1, Mrps9, Klhl18, Dock1, Sybu, Cidea, Slc37a4, Slc38a2, Dock7, Zcchc14, Tram2,
Slc22a17, Dctn4, Cplane1, Tns2, Safb, Hspa8, Cfap161, Prkd3, Csrnp1, Ncapd3, Adam32, Cops6, Col6a3, Srsf1, Kdelr1, Neo1, Phyh, Agr3, B4galt6, Slc39a6, Homer1, Slc44a4, Bcl9l, Timm13, Zfp77,
Rps6ka2, Ifnar1, Slain2, Camsap1, Oplah, Hdac11, Drc7, Actr3, Nkg7, Tlk2, Msh3, Nek4, Mthfd1l, Cnot1, Slc1a4, Usp36, Porcn, Herc2, Kcnt2, Fbh1, Med15, Dr1, Nrdc, Ywhaz, Park7,
Khdc4, Ndufs3, Itgb5, Gmppb, Mfn1, Ubr4, Garre1, Pfkp, Tdg, Tkt, Ms4a15, Cd4, Kcnh1, Cyfip2, Cblc, Tcf3, Klhdc9, Phf3, Dhx15, Rpp30, Iqgap1, Tfdp1, Trpm4, Wasf2, Kif2c,
Nup210, Satb2, Serinc1, Ssrp1, Zfp618, Tmem59l, C16h19orf44, Tmed10, Madd, Pabpc1, Drd4, Ctsc, Stpg2, Atosa, Smarca1, Ufm1, Calm3, Erich1, Hspa4, Akna, Dync1h1, Cln3, Togaram2, Prkdc, Tarbp1,
Actg1, Heatr6, Chd4, Clip1, Cenpe, Txn1, Slc1a5, Grb7, Klhl2, Lrba, Mettl6, Stk11ip, Csnk2b, Cenpc, Timm44, Aspscr1, Tmem63b, Tmem147, Mdn1, Cyp4f6, Smpdl3a, Lrch1, Yes1, Ddx5, Coq8a,
Got1, Nfx1, Dhx30, Preb, Rela, Loxl1, Mllt3, Ankh, Zfat, Agk, Foxk1, Sympk, Asb1, Rab3gap2, Mst1, Smarca5, Mrpl15, Crebrf, Pbk, Rbm5, Frmd5, Sigmar1, Zfp516, Hmg20b, Sbf2,
Cert1, Bbs9, Dhx35, Triobp, Zzef1, Mcl1, Ces1d, Anpep, Sfmbt1, Psd4, Col6a1, Plk4, Trip12, Pnliprp2, Siae, Plekha6, Peak1, Fam120b, Ndufs2, Megf8, Plxnb2, Aplp2, Ccdc9, Gins2, Tnfsf10,
Aoc2-ps1, Sgsm3, Ddx31, Irag1, Gemin2, Wwc3, Retreg2, Atrx, Vps13b, Commd2, Atp9b, RT1-Db1, Tfcp2, Ppard, Atp6v1a, Gulp1, Fam8a1, Malsu1, Mccc1, Zbtb44, Ppp3ca, 4933427D14Rikl, Ncf2, Gdi1, Triml1,
Mtap, Ddx1, Duox1, Flii, Akap10, Cd79a, Eps15, Dvl1, Abcf3, Cep170, Kmt2d, Cacna1c, Rps27a, Gnl3, Arpp21, Abca5, Ibtk, Ago4, Elp2, Afg3l2, Tor1b, Map4k2, Rptor, Xab2, Tsn,
Nup153, Ppp2r1b, Ahsa1, Nat10, Aass, Btbd9, Cnot4, Rab3gap1, Piezo2, Bsdc1, Ints10, Ilf2, Pgap3, Tnip3, Eprs1, Col1a2, Vps33b, Mgat4a, Txnl1, Rbbp6, Ltf, Ints1, Sirt5, Stambp, Ncor1,
Zim3, Pira2, Dennd4c, Trmt44, Dzip3, Ulk4, Xpo7, N4bp3, Zfp800, Gpr108, Ruvbl2, Btrc, Stim2, Slc9b2, Psmb8, Acbd6, Krit1, Troap, Slc22a14, Tp53bp1, Birc6, Pcdh18, Sdhc, Exosc10, Fxyd3,
Snx13, Ltn1, Ak2, Nipbl, Ccdc110, Utp4, Nfkbiz, B4galnt4, Rufy2, Tcp1, Stradb, Ptpro, Mrpl55, Fpgs, Ica1, Map1s, Nsd2, Gde1, Myo6, Sp3, Sec23b, Trpv3, Xylb, Wdr76, Hdhd5,
Scarf1, Mapkbp1, Cep250, Rfx5, Slc4a2, Gps2, C5h1orf159, Lpar3, Cnot10, Cdk5rap3, Mat1a, Fastk, Impact, Dnaaf9, Hltf, Cpne1, Wdr31, Gpi, Klc4, Pcsk6, Kmt2c, Tead2, Kif22, Hgd, Acp3,
Abcc10, Esyt1, Hnrnpm, Phf20, Higd1a, Tm6sf2, Cnot12, Mycbp2, Arrdc3, Tfap4, Atp2b4, Tlk1, Atf7ip, Muc16, Txnrd1, Gpd2, Cdk20, Evpl, Tbl1xr1, Pcid2, Eif4g1, Usp5, Hexa, Nox1, Arhgef10l,
Srcap, Klc1, Gigyf1, Ppp2r5b, Arfgap3, Clcn5, Pttg1, Nkpd1, Eftud2, Ttc17, Zfp831, Ciao2b, Scn7a, Adamts20, Matn2, Elob, Nos1, Vamp5, Kansl3, Etf1, Gon4l, Tle3, Fam13c, Zbtb7b, Rcc1,
Pan2, Aff3, Clasp2, A1cf, Chd6, Ocrl, Snx25, Smad7, Xpnpep1, Rab24, Eif4g3, Rpl18a, Gpkow, Akr1a1, Panx2, Lamb1, Gcn1, Ramp1, Nphp4, Erg, Ywhaq, Ckm, Ankrd23, Thap12, Tor1aip2,
Bmp5, Csnk2a2, Insig1, Ppp6r3, Atad2, Gnb3, Cad, Vars2, Spop, Acaca, Clptm1l, Cachd1, Sf3b4, Tecpr2, Glyr1, C17h6orf62, Creb3l4, Cyfip1, Sez6l2, Nhlrc2, Cul3, Snrnp200, Wwox, Hp1bp3, Sgta,
Prdm15, Csgalnact2, Mbtps1, Thoc5, Naa20, Rcn3, Acaa2, Rgs11, Nfib, Glmp, Cnbp, Ash2l, Usp9y, Naprt, Rai14, Apex1, Prkcz, Igf2r, Myg1, Gapdh, Fzr1, Sorbs2, Glb1, Tra2a, Cdk13,
Abcb10, Tmem260, Zrsr2, Flnb, Rock1, Wdhd1, Siglecg, Sfi1, Cc2d1a, Wwp2, Midn, Mast2, Cux1, Hnrnpu, Tm9sf2, Trh, Sord, Fer, Rfc3, Pikfyve, Cdk12, Vwa8, Eef1d, Kank2, Iqcn,
Ikzf1, Glod4, Tsc2, Dgkd, Samd5, Zfp113, Ctnnal1, Ppp1r18, Ift88, Pdgfa, Zfand4, Exosc7, Cd47, Mybl2, Eloa, Nudt12, Mtrex, Alcam, Trip13, Dnm1l, Mrps2, Dbf4, Tle1, Rnf20, Stk35,
Mrpl2, Rabep1, Ctps2, Eno1, Il6st, Zcchc7, Snx4, Nkapd1, Adgrv1, Myl6, Def8, Mki67, Tmem45a, Sec61a1, Nme3, Gtpbp4

Shown not to apply (1):
- Cyp3a2 (cytochrome P450, family 3, subfamily a, polypeptide 2): no association, ISO PMID:15180491

Further genes annotated to more specific terms (7):
Vegfa, Braf, Nras, Kras, Msmb, Elac2, Ehbp1

Disease: Familial Prostate Cancer
Identifier: DOID:9005539
Synonyms: hereditary prostate cancer
Parent terms: is a prostate cancer
Child terms with annotated genes: Prostate Cancer, Hereditary, 13 (1); Prostate Cancer, Hereditary, 2 (1); Prostate Cancer, Hereditary, 9 (1); Prostate Cancer, Hereditary, 1 (8); Prostate Cancer, Hereditary, 12 (1); Prostate Cancer, Hereditary, X-Linked 3 (1)
